Disease: polyneuropathy
Species: Rattus norvegicus
Database: Alliance of Genome Resources disease annotations
Description: A peripheral system disease that is characterized by damage affecting peripheral nerves (peripheral neuropathy) in roughly the same areas on both sides of the body, featuring weakness, numbness, pins-and-needles, and burning pain.
Identifier: DOID:1389
Synonyms: acquired polyneuropathies; acquired polyneuropathy; Familial Polyneuropathies; Familial Polyneuropathy; inherited polyneuropathy; motor polyneuropathies
Parent terms: is a peripheral nervous system disease
Child terms with annotated genes: hereditary sensory and autonomic neuropathy (21); 46,XY gonadal dysgenesis with minifascicular neuropathy (1); mitochondrial DNA depletion syndrome 16B (1); neurodevelopmental disorder with achalasia, polyneuropathy, and alacrima (1); PHARC syndrome (1); PCWH syndrome (2); Tangier disease (1); alcoholic neuropathy (5); sensory peripheral neuropathy (7); polyradiculoneuropathy (11); demyelinating polyneuropathy (2)
Evidence codes: IEA electronic annotation; IEP expression pattern

Associated genes (13):
- RT1-Db1 (RT1 class II, locus Db1): implicated via orthology, IEA based on HLA-DRB1 (Hsa)
- Sod2 (superoxide dismutase 2): implicated via orthology, IEA based on SOD2 (Hsa)
- RT1-Db2 (RT1 class II, locus Db2): implicated via orthology, IEA based on HLA-DRB1 (Hsa)
- Fcgr3a (Fc gamma receptor 3A): implicated via orthology, IEA based on FCGR3A (Hsa)
- Sod3 (superoxide dismutase 3): implicated via orthology, IEA based on SOD3 (Hsa)
- Cst3 (cystatin C): marker via orthology, IEA based on CST3 (Hsa)
- Ttr (transthyretin): implicated via orthology, IEA based on TTR (Hsa)
- Il6 (interleukin 6): marker via orthology, IEA based on IL6 (Hsa)
- Rpia (ribose 5-phosphate isomerase A): implicated via orthology, IEA based on RPIA (Hsa)
- Apoa4 (apolipoprotein A4): marker via orthology, IEA based on APOA4 (Hsa)
- Il1b (interleukin 1 beta): marker, IEP PMID:29307658
- Dmxl2 (Dmx-like 2): implicated via orthology, IEA based on DMXL2 (Hsa)
- Serpine1 (serpin family E member 1): marker via orthology, IEA based on SERPINE1 (Hsa)

Further genes annotated to more specific terms (49):
- Bace1 (beta-secretase 1)
- Sox10 (SRY-box transcription factor 10)
- Zmat2 (zinc finger, matrin type 2)
- Atl3 (atlastin GTPase 3)
- Dnmt1 (DNA methyltransferase 1)
- Rfc1 (replication factor C subunit 1)
- Ctsb (cathepsin B)
- Cd86 (CD86 molecule)
- Cct7 (chaperonin containing TCP1 subunit 7)
- Sptlc1 (serine palmitoyltransferase, long chain base subunit 1)
- Polg2 (DNA polymerase gamma 2, accessory subunit)
- Ccl2 (C-C motif chemokine ligand 2)
- Igf1r (insulin-like growth factor 1 receptor)
- Sptlc2 (serine palmitoyltransferase, long chain base subunit 2)
- Mir15b (microRNA 15b)
- Sptlc3 (serine palmitoyltransferase, long chain base subunit 3)
- Prdm12 (PR/SET domain 12)
- Aire (autoimmune regulator)
- Igf1 (insulin-like growth factor 1)
- Elp3 (elongator acetyltransferase complex subunit 3)
- Acox1 (acyl-CoA oxidase 1)
- Cct5 (chaperonin containing TCP1 subunit 5)
- Hars2 (histidyl-tRNA synthetase 2, mitochondrial)
- Scn11a (sodium voltage-gated channel alpha subunit 11)
- Zfhx2 (zinc finger homeobox 2)
- Ccl12 (C-C motif chemokine ligand 12)
- Igf2 (insulin-like growth factor 2)
- Cct4 (chaperonin containing TCP1 subunit 4)
- Elp1 (elongator acetyltransferase complex subunit 1)
- Abca1 (ATP binding cassette subfamily A member 1)
- Dhh (desert hedgehog signaling molecule)
- Retreg1 (reticulophagy regulator 1)
- Hcrt (hypocretin neuropeptide precursor)
- Ntrk1 (neurotrophic receptor tyrosine kinase 1)
- Tecpr2 (tectonin beta-propeller repeat containing 2)
- Wnk1 (WNK lysine deficient protein kinase 1)
- Gdnf (glial cell derived neurotrophic factor)
- Kif1a (kinesin family member 1A)
- Dst (dystonin)
- Atl1 (atlastin GTPase 1)
- Mmp9 (matrix metallopeptidase 9)
- Ngf (nerve growth factor)
- Hars1 (histidyl-tRNA synthetase 1)
- Abhd12 (abhydrolase domain containing 12, lysophospholipase)
- Nr3c1 (nuclear receptor subfamily 3, group C, member 1)
- Ndc1 (NDC1 transmembrane nucleoporin)
- Pmp22 (peripheral myelin protein 22)
- Grm5 (glutamate metabotropic receptor 5)
- Mpz (myelin protein zero)
